microRNA set: POLB
Species: Homo sapiens
Database: miEAA, NPInter precursor

microRNAs (2):
- hsa-mir-1301
- hsa-mir-320a
